# LN18 (part 1 of 2)

Organism: Homo sapiens
Source: Harmonizome dataset BioGPS Cell Line Gene Expression Profiles
Set type: cell line
Association: gene-cell line associations by differential expression of gene across cell lines
Measurement: gene expression by microarray

Human brain, cerebrum; right temporal lobe, glioblastoma; glioma; grade IV cell line; established from a 65 years old white male. (BRENDA Tissue and Enzyme Source Ontology, BTO_0002005)

High expression (1021):
FOXF1, CTSO, FSHR, ZNF334, TECPR2, GLG1, TRIM52, HSD17B2, RHOT2, COL21A1, PSMD7, MOGS, MAGEA11, TIMP4, FNDC11, MTHFSD, APOL3, PDGFD, TBXAS1, MMP13, CPLANE1, DBP, FGF7, ERAP2, SLC2A10,
DNAJA2, GNAL, ADAT1, UBA7, ZNF557, VAMP5, MFAP4, IL17RC, IFNAR1, PDLIM3, NKX3-2, PEX6, SERTAD3, ING4, BTRC, ZNF571, ZNF573, TLR3, SPAG4, SH3BP2, ZSCAN31, TMLHE, ANKRD13C-DT, AARS1, PDGFRA,
TMEM223, TSPAN12, GABARAPL2, PHKB, NEO1, TMEM231, PDE5A, MFSD6, ANTKMT, SIAH1, PIGV, ROM1, IGFBP5, VPS35, DDX19A, CD2BP2, TM2D1, STUB1, WNT5A, WDR59, SNX19, TLE4, LENEP, C17orf75, FBXL5,
CHMP1B, CARS1, KARS1, BAP1, LRRC8D, C1RL, RBL2, GTF3C1, MPI, HIF1AN, DMAC2L, CETN1, ZNF688, GUCY1B1, FLT3, ETFDH, FLOT1, SLC7A11, CDK3, NUDT21, DDOST, TMEM53, STAMBP, BLTP1, UBE3B,
LPIN2, OPRK1, GCC1, METTL22, DDO, DUS4L, RER1, LOC440792, TLX3, OGFOD2, NME3, PDS5A, ASCL3, EXOC2, ZNF226, YIPF3, MINPP1, RNF185, EXOC1, DRICH1, CLGN, SLC35E2B, ATRAID, BUD31, VAMP2,
H6PD, SLC30A9, PRKAR2B, SKIC2, HR, SNX13, HFE, COG4, UPK1A, PDPR, COL9A2, THTPA, JHY, BAGE, ARRB1, INPP5B, CRELD1, MAGEC2, METTL16, ENG, GSTT2, GID4, STC1, GABRA2, CNTNAP3B,
FILIP1L, MOCS3, ADGRE1, UCN, LRFN3, AASS, DLK2, C11orf71, COQ6, CHODL, GLP2R, SCAND1, SLC4A4, VSIG10, RBCK1, RING1, MRPL28, GATC, RSPH14, CMTR1, YIPF4, ACYP2, RTL8A, PSMC4, TSPAN31,
DNAAF2, POFUT2, FAM149B1, GCLC, YIPF1, CSNK1G3, CAP2, C6orf120, COX15, SLC6A7, VIPAS39, GLB1, IL13RA1, TMED2, PER3, PLCB2, CTIF, EMC1, COL4A5, IRF2, SEPHS2, CTBS, KLF8, ZNF507, PLA2G2E,
DALRD3, CD34, IFT20, G6PD, IKBKB, LAMB1, TRIP4, PRR3, LILRA6, RNF170, IL7, DIABLO, RPS16, EIF3I, NR2F1, APPL1, MARCHF5, NECTIN3, SLC6A9, NPRL3, POLR2G, SMARCD3, TADA3, COX4I1, RECQL5,
ANKMY2, NUDT6, ECH1, AKTIP, GANAB, ACAD8, F3, CD300C, RPS3, KCNC3, TMEM120B, TERF2IP, PIGG, FTCD, PARK7, OR2W1, VPS54, GMCL1, CASP1, ZNF277, ISLR, YARS1, BGN, NBR1, PTCH2,
GATAD1, CYP21A2, PDSS2, AOC2, CDH12, PAMR1, ARHGAP28, PLA2G4C, APOL6, LY6G5C, ADAM22, PITX1, DIO2, NAA11, TNFSF18, CD1D, CD14, PARP3, VCX2, ZNF329, TM6SF1, COL6A3, TMCO6, RNF24, LDB2,
CALHM2, FRY, TOGARAM1, PPARD, STIMATE, SEMA4F, WDR70, TP53TG1, ETAA1, H2BC17, PTPRA, PFKFB1, AGO3, TAF10, KCNA1, LRP10, MOB1A, PCIF1, CDYL, MYO9A, PEX11A, ZNF140, GLT8D1, H4C1, PIGT,
NDUFV2, ALDH6A1, ZCCHC14, DEFB126, MTHFD2, CPNE1, PDE1B, ALX4, SNX17, NEMF, GRM2, MARS1, RBM23, TASOR, ZDHHC4, FAM3A, GLRB, ZNF302, FIP1L1, DDIT4, ACOT8, GALC, DRP2, TAF9B, PRPF6,
MTMR3, GP9, TBC1D22B, SOS2, TM9SF3, USP4, WWP2, VPS4A, GNAI1, TMX1, ILRUN, RNF186, FBXO38, TCL1B, ZSCAN18, PLD3, CFDP1, XIAP, B3GAT3, SNHG32, DELE1, VAPA, ERAP1, NQO1, ASAP1-IT1,
MRFAP1L1, SERPINB6, HMG20A, SEL1L, GATA1, RAB40C, SLC38A2, NIPBL, EPN2, EML3, MEP1A, TMEM186, GUF1, TSG101, FFAR3, ATP7A, MAN2C1, SLC24A1, EPB42, C14orf93, BRINP2, BBS10, SAGE1, LHPP, ADGRL4,
FLRT1, SOSTDC1, EMILIN1, ZKSCAN7, CELSR3, C4BPA, TDO2, TMEM140, YY2, RAB26, LEFTY2, GMFG, PGAP3, KITLG, CPED1, TAF6L, BBS7, FHIP2B, GUCY1A1, HCFC2, ZBTB25, KCND1, EPM2A, PCDH7, DENND4A,
TAPBPL, EMID1, SZT2, FZD4, FTL, ABCD4, GUSB, VAMP7, AASDHPPT, BCKDHA, GPS2, PHKA1, ITPRID2, CPD, H3C3, BTBD1, ZNF180, CYB561D2, LIMCH1, H2AC11, PGAP6, GPR173, PTPRG, SMARCA1, NCOA6,
TCEA2, ARPC3, NRTN, TSPO2, ALDH2, MED23, CEBPG, TTC31, HAS1, STT3A, ZKSCAN5, PDPK1, USP22, CUL7, NCKIPSD, RCVRN, ANKRD12, ALDOC, CHP2, NDUFAF7, DCUN1D4, OR12D3, ALG13, PENK, ASAP3,
EPHX1, RYK, ACVRL1, MED8, METRN, MTMR1, ACTR6, ITCH, MYBPH, ATMIN, FMO2, MRPS10, GAA, TMED7, PRAF2, FYCO1, ITGA2, CZIB, KLRG1, MCPH1, TK2, EXOC3, NEK9, SDHD, VCAM1,
MBTPS1, DGKQ, ARFIP1, RHOT1, COXFA4L2, METTL4, TMEM184C, HEMK1, G6PC2, TEX28, GHRHR, ABHD14A, CCPG1, TMEM9B, ERCC4, CFTR, GLT8D2, SLC14A1, OLR1, ACOX3, TRMT2B, P2RX7, H3C10, LINC00339, ZC4H2,
FBXL15, ERC2, ACTR8, DLX4, MSC, DET1, NR3C2, INHBE, NR1H3, LIPC, GPSM3, EFNB3, R3HCC1L, ZCCHC4, HNMT, TPSB2, DDX3Y, SHOX, CEBPB, PDGFRB, MED20, TRIM23, MON1B, CNOT8, SLC25A46,
FBP2, TBCB, IFNGR1, INTS15, BEST2, POP5, MED18, TRMT112, MUL1, TRIM16, PSMD10, SLC50A1, GRID2, SNAP23, LINC01587, ELL2, MLYCD, SPCS1, NCSTN, CD40LG, FBXW4, ADCY7, CD247, NEK4, RPL3L,
EIF2B2, TRAPPC12, PEX7, CPT1A, SPMAP2, EEF1AKMT2, TMEM59, SYT2, MLX, ZKSCAN4, USP33, APOBEC3G, ZNF34, ADRA2B, TAAR5, TM9SF4, INTS11, CSNK1D, TRRAP, NAPG, SNX1, ARB2A, WBP1L, STX8, BLTP2,
GSTM5, INHA, RUNX2, PSENEN, BCL2L2, KLHL12, DDR1, EIF1, NFE2L2, PTEN, AP3S2, QARS, GCGR, RPS18, HABP2, PIAS4, TBX21, SFTPD, NXF2, ZNF322P1, RFNG, ID1, NAGA, NOL3, THRB,
HYOU1, POMGNT1, NR1D2, ITFG1, CFH, FGG, THBD, SLC47A1, SPANXC, AKR1B10, MAPK10, CHRM3, TESK2, PEG3, BMP5, IDUA, SLC15A3, HGF, MAGEA1, TRANK1, VPS9D1, MAGEA6, CCDC28A, CTAG2, GFI1,
SLC3A2, IFT56, AGRP, CFAP74, NAA80, TM7SF2, ARL2, PGF, CDK8, ARFIP2, TMEM115, ACSL4, CCKBR, NIT1, KCNMB2, TAX1BP1, ATF7, YIPF6, RBM48, RAD1, OR3A3, NFS1, DDX5, RASSF4, SLC35H1,
MAFG, SLC75A1, ZNF146, FUCA1, MAP2K5, TMEM106B, PGLYRP1, STX16, KLHDC2, ATG2B, ZCWPW1, AHR, PHYHIP, KIR2DL3, ZPR1, TRIM5, NGRN, C6orf62, ZNF550, ZNF174, CYB561, MAGEA3, GPT, CRHR1, GLUD1,
TSC2, NCOR1, DRG2, HOXB13, PEX12, PRKAA1, SAR1B, NF1, KYAT3, PARP11, BCL6, ICE2, COMMD8, SIX1, ARID5B, VSX1, TTC23, MC3R, USP46, ADGRG3, RGL2, UBE2A, XPOT, ASNS, ATF1,
THYN1, FAM13A, TGOLN2, P4HA2, PAX1, CASQ2, SUOX, ABCB7, KCNK13, RDH16, RHBG, ZBTB7C, GLCE, GABRB1, KLF9, TRAPPC11, NDUFAF3, MBOAT2, AKR1C2, TXNDC15, GFI1B, CRK, AMFR, ELF2, SEMA7A,
RWDD3, MFAP3, PPCS, PF4, IFNG, AMOT, MPPE1, TMEM230, LIAS, TMEM94, TRIM62, NLK, CELP, CD302, VAV3, FAIM2, RGS5, CRISPLD2, ABCG1, ZNF133, WDR25, PTGS1, AR, RWDD2A, PCK2,
DNAJC22, CMC4, TCEAL4, DOC2A, INTS6, CLSTN3, ARMH3, LINC03124, LINC00574, PCYOX1L, SMAD5, C5orf22, CTSD, KCNA2, RXRB, AKR1C1, MKNK2, TNFRSF1A, ARSB, APOBR, PLA2G3, CMTM6, BPI, CHD9, FHL1,
CAMP, KIF25, CHMP2A, ZNF211, WARS1, FANCF, SPSB3, TAF12, AGO1, IK, TMEM242, CBS, CHAD, VN1R1, DGCR2, TMEM33, GPATCH3, SCN5A, HLA-G, TP53, HS2ST1, NR3C1, FAM163A, EMC8, GGT5,
DHX35, SHH, NYNRIN, MAVS, KRT10, HMGCL, SNRNP27, BTG4, RPL13, NIPSNAP2, COL9A1, ARSJ, PRMT7, DHRS12, CYP2A7, SACM1L, SMIM7, ALDH3A2, HEXIM1, ARHGEF12, GDF3, UBE2L6, NPAP1, OSBP, CLXN,
NAP1L2, CHFR, SCIN, NXF3, ITM2C, ATP2A2, MT4, RPS2, KLHL11, VWF, CSF1R, ACSBG2, STAT5B, CPT2, DARS1, CCT6B, CAB39L, SGSH, METTL2B, PLXND1, SLC35E2A, MAP1LC3B, SARS2, UBA2, GCA,
CIAO3, SCAMP1, LONP2, TARS1, PRPH2, GEMIN7, ZNF10, IL11RA, SPATA20, STEAP1, KRT3, NONO, MAN1B1, MAN2B1, SCNN1G, SUPT7L, GPR68, BET1L, ABCC3, CDH10, RBM42, VASH1, CNR1, MEIS1, HBE1,
EGLN3, ZBTB6, PPM1E, B3GNT1, OR7E47P, SP2, TKT, S100A3, KLK8, OTUD7B, CLUHP3, CTTN, UBE4A, SNX3, CLDN9, SOCS7, RBPJ, NECAP2, CDC40, SPAG7, F2RL3, CAPZA2, PC, H2AC6, RNF167,
BCL3, COL3A1, HINFP, ATP6V1G2, SLC7A2, SPCS3, GRIN2D, MCTS1, APCS, SCN2A, RETN, CALCOCO2, CHRM4, ARG2, EPHB2, IRGC, DDX60, CDH20, PACS2, TMEM135, NHLRC2, SRPRA, CEP131, KRT76, GARRE1,
CLDN17, TIAL1, PDHX, IRF1, ZNF821, NPHS2, AGBL2, DECR2, IKBKG, PHF14, AGA, SLC31A1, ZNF217, INPP5K, ZNF446, DIAPH2-AS1, MMD, PGM1, PIGR, BMP15, EXT2, GPR52, TMUB2, AMZ2, SMARCA5,
CHIA, FGF17, NHERF4, THAP1, PLPP1, CLASP1, GPR15, COMMD10, SH2B1, EIF4G3, NPRL2, AGGF1, GALE, AMBP, ICAM5, MKRN2, UNC119B, SF3B2, DCAF16, APEH, PCMTD2, NCOA1, ZNF768, RASL11B, GABRA4,
MYF6, TGFB2, PSMB9, SLAMF1, CCN4, GLI3, IL6ST, CTLA4, DPF3, ZFYVE9, RNF123, HMGN4, HLA-C, PCOLCE, ZNHIT6, ROGDI, TRIM44, LRRC23, AKR1C3, DNAJA4, RPL28, ZNF345, ANTXR1, SECTM1, KRT81,
STRA6, CHI3L1, ADGRA2, TYRP1, CES1, EHBP1L1, CYBC1, PDE10A, CPLANE2, IGKV3-20, TERF2, FCGRT, IMPDH2, RAD17, RALGAPB, AVPR1B, BECN1, HPGD, LRRC47, PLA2G2D, BNIP3

Low expression (2550):
APOBEC2, SPTBN4, MAPK8IP1, RNF126P1, SLC39A2, ZNF668, FBXL2, CDH5, HNRNPA3P1, ST7L, ARC, PTPRN, CELF3, ACHE, ZNF592, CABP2, FBLN5, TNNT2, ROBO4, CEP170B, CRH, WDR37, UBAP2, TUBA3C, ANP32A-IT1,
SIRPB1, GRIN2A, RTEL1, PRSS53, PCF11, HCG26, CC2D2B, TIMM17A, ATP5F1C, MAP6D1, RNF43, SET, GPR162, RORC, ANXA2P3, TUBA1B, TUBA1C, NDN, CD74, TUBA3D, ARHGAP11A, CEP97, HSPA14, MKNK1, FABP2,
PKMYT1, PIP4K2A, MS4A2, TBKBP1, BIRC3, LAMC2, BRD7P3, TIGD6, DYRK2, LPAR6, TUBB4B, SPACA9, FBXW10B, EGR3, RASSF2, ZNF613, MAP3K1, PID1, PSG3, CILP, TUBB3, USP6NL, LINC02249, KRT8P12, KREMEN2,
NR4A2, PYY2, LTC4S, TRAF2, RNF126, NUP43, OSBPL7, PTPRT, PTGFR, CCDC71, LPAL2, TMC7, KEL, C1GALT1, INO80D, LGR4, KIF1C, PPIAL4A, DRC3, CASP10, CNTNAP2, GOLIM4, BRME1, DEPTOR, ACE,
RRP1, GLI1, MCTP1, PPP1R2C, TFB1M, FGF23, ISOC2, DDX39A, PPIE, SFTPB, RIN1, SCG5, FLCN, GPR20, NPHS1, BMPR1B, ESPL1, HYDIN, SFRP5, HABP4, PRDM9, FHOD3, SIGLEC6, KCNS1, ITIH2,
LINC00260, SPON1, LMTK1, ERP44, MAP3K10, HRH4, PIERCE1, E2F1, COL10A1, XK, PODXL2, EHHADH, GINS3, TTC12, DDX43, KRT12, HNRNPDL, RAD51, HRK, AEN, UPF2, FBXO24, ZNF350, NTM, DOCK3,
ABHD3, RXRG, SSTR5, RASAL2, GPR37, FUT4, OTC, DYRK1B, CSPG4, SLC10A2, GFPT2, PADI4, TEK, VPS13A, RNF19A, HTR3A, TENM4, FYB1, CALM1, TRAIP, CLEC10A, HNRNPL, SOCS1, FDPS, DAB1,
PCSK2, SSTR2, IPCEF1, CDH19, STXBP6, CPN2, C21orf91, RUNX1T1, BTBD7, SNHG14, ETV3, LOC389906, GPR17, WIZ, ENY2, MYC, GK, GJA5, FAM110D, CD79B, NEB, NRXN1, GUCA1B, ADAMTS6, EHD1,
MAP3K13, EN2, EGLN2, C2orf72, MYL7, ATOSB, ABCC8, PHC3, ECD, SYT5, VIPR2, FRMD4A, GDF2, CST6, ZNF816, NOX3, GRB7, TBX10, KLK13, TTYH1, SNED1, MAP3K20, DNAJC6, NDUFB3, CNGB3,
MAPT, SLC25A24, IFNB1, IL13RA2, IL5, LDB3, ADGRG2, KLHL1, NIN, MPL, SLC36A1, LY6G6E, CBLIF, NINJ2, GAP43, CACNA2D3, KALRN, DLEU2, VDR, SNRPN, GUCA2A, ADD2, FGD6, EXD3, SERPINB2,
LOC100131510, TELO2, RAB27B, FGF12, CMKLR2, CNGA1, MRAS, RPS27L, GRP, ANKRD36, KLK14, FAM182A, CHAF1A, GRIK3, MAPK13, FURIN, LILRA1, IGFALS, ATXN8OS, ADCYAP1, FIRRM, LRP5L, ADTRP, CA3, AKAP8,
ARHGAP22, HSD17B14, ESM1, KIAA0485, ZXDB, JAKMIP2, SLC16A5, PTPRR, TAB2, HPSE2, SKIL, WDR77, VIP, TESPA1, KLK11, APOO, SLC16A7, SGCD, NRP2, PAX6, PNN, ITPK1, UBAP2L, ITGA2B, VAV2,
ATP1B3, MLXIPL, JPT2, SYNGR4, TSSK1B, CLIC3, UGT2B17, HP, PRB4, IL1R2, ACOX2, H2AC25, SAA3P, EVPL, ENTPD2, TAPT1, PRKCE, MMP28, CACYBP, WDHD1, MPZ, CLCN5, NR2E3, PAX8, EIF5A2,
CCL27, PAQR4, CCR6, TCP10L, FLT1, PYCARD, DOP1B, TMPRSS3, FKBP5, CDC50B, IFNA8, STK38L, PPARGC1A, ZNF415, RAD54B, DTL, MYL10, MNS1, PAK1, CPLX2, CCL11, NTN1, AMACR, MAPK11, CLMN,
LOC145678, MAP3K8, BARD1, KCNC4, GRK4, H1-1, THNSL2, LMO7, SNCG, POLR1G, POLR2J4, TYMP, NPVF, GIP, GNG4, GPER1, ATP1A3, CREM, CTNND2, DGKI, TCL6, MGAM, IL23A, MAPKAPK3, MTHFD2L,
MAST4, HCRTR2, CCL21, ZNF107, AHI1, CD226, PSMD1, STX17, IGKV4-1, KIAA1549L, ARMCX4, ITGB7, HYAL1, PCMT1, FLJ13224, FAM66D, IL36A, CHMP2B, IL4R, NUDT13, MASP2, PP14571, KLK1, CYP2C8, TNMD,
HSPE1, SMPDL3B, MELTF, CEACAM21, POTEKP, CLCN7, TULP3, FUT9, ZNF280A, E2F8, PPARA, SULT2B1, ADH7, PHF20L1, NUP85, ZNF574, MIP, MYL11, MYO7A, ERC2-IT1, MTSS1, NLGN3, MUC13, PCBP3, CXCR2,
DCLK2, CNTFR, CD22, EXOC6B, SCAI, IGH, HCG4B, DRC11, PMP2, DENND3, CYTIP, MAST2, CYTL1, CNGB1, PDSS1, FPR1, ADGRD2, NOTCH1, HTR6, ACTN3, COX17, CFAP43, DSCC1, CREB5, LUC7L2,
BCL2, IL1RAP, RND2, FAM182B, CP, SLC17A5, PCDH9, TSPY1, EDAR, CORO2A, SIX3, MSX2, RGS1, BAX, KIFC1, LMNB2, DDC, RASSF9, RASGRF1, MORC1, BPY2, KCNS3, NSUN7, TCP1, CDX4,
CYP11B2, CDY1, SLC4A5, MARCO, ST6GALNAC2, DRC8, PHF24, AMELX, DNAJC1, SDS, TFAP2B, SIGIRR, GAD1, SEMA6A, IL26, ASB9, NR5A1, RPP38, ACTL6B, BRCA2, H2AC15, KCTD17, SORBS2, RABEPK, CLDN5,
ARHGEF26, PHAF1, RGN, LRIF1, IGFBP1, GORASP2, GJA8, NIPAL3, AMBN, CENPI, NFX1, PRSS16, YOD1, ZNF93, STMN3, GRAP2, XYLB, BLOC1S1, HES2, MAGEB4, RIC3, PNLIP, CA8, IFNW1, LAMP3,
NKX2-2, VCPIP1, PRR16, DNAAF8, HTR7, FXYD2, FRMPD4, TULP2, PPIEL, SDF2L1, DGKB, POU1F1, QTRT2, KIAA0586, PLCG2, FCGR2B, NDUFB4, TM4SF20, MYH2, LRRC3, IL32, HROB, BCL2L11, GHR, LIMD1,
PHACTR1, HDGF, PLCE1, GNRH2, ZC3H7B, KNL1, PACS1, PSTPIP2, ANKRD6, CDH6, SYT12, RALGPS2, BTC, IP6K1, FAM106A, PA2G4, FASLG, MAP1S, KLHL9, RNF32, LYZ, SPICE1, MLLT3, SLC2A6, PRRG4,
PDZRN3, GABRB2, CLEC4A, GDI2, ZNF257, ADRB1, IGLV1-40, GNAT2, ZIC1, PSMB7, IDI1, PIP5K1A, LINC01565, TNFSF8, INSL4, NUP214, EXPH5, POU2F2, HNRNPM, APBB1IP, RABL3, CELA2B, BAALC, KCNH6, CCDC68,
RARRES2, SPTAN1, LGSN, SCT, CHST11, RAPGEF5, JPH3, OR1A1, OLFML3, DYRK3, KCNN3, DAPK2, TUBA4B, CPAP, TFEC, ACTG2, HERC2P3, DOCK5, MCM6, OXTR, SERPINA10, LAT2, PYCR3, FOXE1, ARHGDIG,
CD209, COX6C, APOC2, ADIPOQ, ATP2C2, P2RY1, HOXB3, DSC2, SHPK, CDH9, SDK2, REG1B, LFNG, NR1I2, STAR, SLC5A12, TP53TG5, LTB, MVD, SMR3A, GCK, KANSL1L, BIN2, H1-6, CACNA1A,
CLDN4, ABCB11, RUNX1, FLJ21369, METTL8, COPG2IT1, HHLA2, LPA, CHRNA3, SCG2, TPPP, ADAM29, TNP1, ICA1, SPATA6L, OGN, DNAH7, SCGB2A1, CCL7, NOS3, ELAPOR1, ASIC1, CCR2, LOC1720, RAG2,
EXO1, LRP8, PIM2, CLSPN, SLC38A3, SHCBP1L, LOC57399, TSHR, MYO16, CSGALNACT1, PPP2R1A, LPAR4, CYP2A7P1, SRPK3, IL10, NEUROG1, DTNA, GPR25, ARG1, RAD51B, CDK5R1, EPN3, XPNPEP2, PCDHA6, RGR,
EDN2, SCG3, MGAT4A, CUX2, DLGAP1, ESRRG, AFF2, TUBAL3, RGS6, SVEP1, KCND3, C3orf52, C3AR1, B3GALT2, CCN3, ADISSP, GIPR, TNPO2, PLN, HEXA-AS1, LILRP2, WIF1, CNTLN, CD5, N4BP3,
CHML, PKD1L1-AS1, CCRL2, RBM14, FGF16, GNG7, CNTN6, EDDM3A, TRBC2, SLC15A1, GYPA, ZBP1, DIAPH3, ERN1, ASTN2, CARD14, INSRR, PTPRD, RASL12, CD300A, INPP5D, RHOH, ATP2B3, ITIH5, PLXDC1,
KDR, IGLL1, CSPP1, IKZF1, CCDC22, KLF1, TSPOAP1, PIPOX, FCGR1A, GABBR2, HRG, FXYD1, IAPP, RIPPLY3, ACSM1, ZSCAN16, OGDHL, MIS18BP1, DYNLT3, DIRAS3, IQCK, RCL1, AKAP4, DRD3, CD37
